Muscle hyperirritability
Homo sapiens, Human Phenotype Ontology gene annotations

Identifier: HP:0003559
Parent terms: is a Abnormal muscle physiology

Genes with this phenotype in their diseases (1):
- CAV3 (caveolin 3): rippling muscle disease 2 (OMIM:606072)
